Organism: Homo sapiens
Source: Harmonizome dataset DisGeNET Gene-Disease Associations
Set type: disease
Association: gene-disease associations curated from genetic association studies
Measurement: genetic association by data aggregation from genome-wide association and other genetic association studies

Genes (11):
APOE, ARSB, COL2A1, CSF2, EPO, EXT1, EXT2, GALNS, GLB1, IL6, LAMC2

Gene list: Cervical Myelopathy
Link: https://www.disgenet.org/browser/0/1/0/C0149645
